Organism: Homo sapiens
Source: ChEA3 tissue library, fibroblast
Content: genes co-expressed with the factor in samples of this tissue

Co-expressed genes (300):
RHOC, PSMB1, SH3BGRL3, S100A16, MYL6, OST4, ARPC2, TBCB, NEDD8, S100A11, YIF1A, GSTO1, CLIC1, MYDGF, PSMB5, NDUFB10, EMP3, NDUFS8, RTL8C, ATP5MC1, ILK, YIF1B, NOP10, DAD1, TSPO,
CAVIN3, PSMB3, PARK7, EMC4, MRPS24, RABAC1, PRDX5, SNRPD2, TIMM23, LSM10, ROMO1, RNASEK, S100A10, SLC25A1, WDR83OS, COPE, GSTP1, DCTN3, NDUFB8, TMSB4X, MRPL55, SDHB, PSMA7, ETHE1, MRPS11,
APRT, CIAO2B, CARD19, GFUS, PFDN1, JOSD2, RTL8A, PSMA1, DYNLT1, TMEM147, ECHS1, NDUFA8, NDUFB7, COPS6, DGUOK, MRPL36, HIGD2A, FAM32A, ATP6V1F, SCAMP3, GUK1, EMC6, MTCH2, COX4I1, PPIB,
TMEM179B, KDELR3, LAMTOR2, MIEN1, COX14, SDF2, NDUFA13, REXO2, GLRX2, DNPH1, NDUFAB1, MRPL54, DGCR6L, NICOL1, ATRAID, RAB34, PHLDA2, MPG, UQCRC1, UQCRQ, MRPL27, DYNLL1, TMEM141, MYL12B, ARL2,
ARPC3, DPM2, PSMD4, EIF6, ELOF1, DAP, SLC61A1, FAHD1, MRPL43, NME1, PSMC4, BUD31, CH17-13I23.3, S100A6, CYSTM1, EXOSC4, S100A13, ELOVL1, METTL26, ARPC1A, PRDX1, COMMD7, NAA20, NDUFB3, LSM1,
NDUFV2, CD59, PFN1, SSR2, TMEM208, PNKD, PSMD13, TSG101, OVCA2, TMEM126A, SMIM29, PDZD11, TMEM219, NHP2, ANXA5, MPV17, SKP1, COMMD3, LDOC1, SEC61B, ATP6V0B, NDUFS5, PSMB6, TOMM5, SIVA1,
BLVRB, ATP5PO, CYB561D2, COX8A, DCXR, NANS, UBE2F, SFT2D1, SPR, UBL5, NBDY, CARD16, TXNDC17, PRDX4, IGFBP6, PRELID1, ANXA2, C11orf98, CHCHD2, NDUFAF8, PEF1, TMEM9B, FDX2, NAA10, ZDHHC16,
LAMTOR1, CYC1, C19orf53, ACTB, COX6B1, UBB, PSMC1P1, YIPF3, CIB1, TIMM10, SDF2L1, ATOX1, CNPY2, WASHC3, DCTN6, DTD1, PRADC1, TMEM205, CHMP6, LLNLR-285B5.1, MYL12A, STRA13, MICOS13, ZDHHC12, POLR2G,
VPS29, MRPL22, TAX1BP3, AKR7A2, RRAGA, MIF, TRAPPC5, PRDX6, SNU13, RPS19BP1, ZNRD2, PRSS23, TMSB10, CUTA, NOP16, GTF3C6, TRMT112, LAMTOR5, CHLSN, ORMDL2, MTLN, HAX1, GALK1, QDPR, GHITM,
PSMC3, PTS, CD9, PHPT1, TMEM14C, NME2, HINT2, PRAF2, NCBP2AS2, STX10, NDUFB2, SCP2, MRPL15, OSTC, SRP14, RNF7, PSMA6, SNX17, CCDC28B, PSENEN, CH507-9B2.3, CDK5, ATP6V1D, MTFR1L, PSMB10,
CUEDC2, DPCD, BOLA3, ELOB, APOBEC3C, ATP5F1C, TALDO1, MLF2, VKORC1, HSD17B10, LAMTOR4, UQCR11, ATP5MK, TMEM11, ATP5ME, ITPA, SRI, NDUFB9, TFG, ACTG2, NDUFA12, COMT, COA3, DDOST, ARPC5,
TMED1, PYCARD, SSNA1, TRAPPC1, TRAPPC2L, SLC67A1, NME4, HSPB8, ABHD14A, ATP6V1G1, FLYWCH2, TTC1, NDUFA11, NDUFC1, GLRX3, CKLF, NDUFB11, AC004967.7, SHISA5, MRPS12, VPS25, SNRPC, LRRC17, SKIC8, FUCA2

Transcription factor: CREB3 (cAMP responsive element binding protein 3)
